netrin receptor binding
Rattus norvegicus, Gene Ontology annotations

Binding to a netrin receptor.

Identifier: GO:1990890
Parent terms: is a signaling receptor binding
Aspect: molecular function
Evidence codes: IEA electronic annotation; ISO sequence orthology

Genes annotated directly (1):
- Tubb3 (tubulin, beta 3 class III): enables, IEA; ISO

Genes annotated directly: enables, ISO (5):
Tubb5, Tubb6, Dscam, Tubb4b, Tubb4a
